# lagging strand elongation

Organism: Sus scrofa
Source: Gene Ontology annotations
Aspect: biological process
Evidence codes: IBA biological aspect of ancestor

The process in which an existing DNA strand is extended in a net 3' to 5' direction by activities including the addition of nucleotides to the 3' end of the strand, complementary to an existing template, as part of DNA replication. Lagging strand DNA elongation proceeds by discontinuous synthesis of short stretches of DNA, known as Okazaki fragments, from RNA primers; these fragments are then joined by DNA ligase. Although each segment of nascent DNA is synthesized in the 5' to 3' direction, the overall direction of lagging strand synthesis is 3' to 5', mirroring the progress of the replication fork.

Genes annotated directly (3):
- LIG3 (DNA ligase 3): involved in, IBA
- POLA1 (DNA polymerase alpha 1, catalytic subunit): involved in, IBA
- LIG1 (DNA ligase 1): involved in, IBA

Further genes annotated to more specific terms (1):
- DNA2 (DNA replication helicase/nuclease 2)

Identifier: GO:0006273
Parent terms: is a DNA strand elongation involved in DNA replication
Child terms with annotated genes: DNA replication, Okazaki fragment processing (2)
